# sensory system development

Organism: Macaca mulatta
Source: Gene Ontology annotations
Aspect: biological process
Evidence codes: IEA electronic annotation

The process whose specific outcome is the progression of a sensory system over time from its formation to the mature structure.

Genes annotated directly (2):
- ISL1 (ISL LIM homeobox 1): involved in, IEA
- POU4F1 (POU class 4 homeobox 1): involved in, IEA

Further genes annotated to more specific terms (159):
A0A1D5QA68, ABCB5, ACTL6A, ACVRL1, ADAMTS18, ALDH1A3, ANGPTL7, ARL6, ATF4, ATF6, ATOH7, ATP8A2, BFSP1, BLOC1S3, BMP6, BMP7, BMPR2, C11H12orf57, C3, CACNA1C, CALB1, CEP290, CHD7, CHRDL1, CLDN19,
CLDN3, CNGA3, COL4A1, COL5A1, COL5A2, CRB1, CRB2, CRYAA, CRYBA1, CRYBA2, CRYBA4, CRYBB1, CRYBB2, CRYBB3, CRYGA, CRYGB, CRYGC, CRYGD, CRYGN, CRYGS, CYP1B1, DCLK1, DCX, DLL1, DRD2,
DZANK1, EFEMP1, EPHA2, FBN1, FBN2, FOXE3, FOXF2, FOXL2, FOXN4, FREM2, FZD4, FZD5, GDF3, GPM6A, HDAC1, HES5, HIPK1, HIPK2, IFT122, INHBA, KDM2B, KRT12, LCTL, LHX1, LIM2,
LOC696443, LOC711450, LRP5, MAB21L1, MAB21L2, MAF, MED1, MEGF11, MEIS1, MEIS2, MEIS3, MFAP2, MFAP5, NEUROD1, NEUROD4, NF2, NHS, NIPBL, NRL, OPN4, OPN5, P2RY12, PAX4, PAX6, PBX1,
PBX2, PBX3, PBX4, PDE6A, PDE6B, PDGFRA, PDGFRB, PHACTR4, PITX2, PLAAT3, PMEL, PRICKLE1, PROM1, PROX1, PROX2, PRSS56, PTF1A, PTPRM, PXDN, RAB3GAP1, RBP4, RD3, RDH13, RORB, RS1,
SAMD7, SAXO6, SDK2, SH3PXD2A, SH3PXD2B, SIPA1L3, SIX3, SIX6, SLC1A1, SLC39A5, SLC6A3, SMARCA4, SMARCD3, SMG9, SMOC1, SOX11, SOX4, SOX9, STRA6, SVEP1, TBC1D32, TBX2, TDRD7, TENM3, TFAP2B,
TGFB2, TH, THY1, TMEM132E, TMOD1, TSPAN12, ZDHHC16, ZHX2, ZNF513

Identifier: GO:0048880
Parent terms: is a system development; is a animal gross anatomical part developmental process
Child terms with annotated genes: lateral line system development (1); visual system development (158)
